# basal laminar drusen

Organism: Rattus norvegicus
Source: Rat Genome Database disease ontology annotations
Evidence codes: ISO sequence orthology

A retinal drusen characterized by yellow-white deposits (drusen) that accumulate beneath the retinal pigment epithelium on Bruch membrane and that has material basis in mutations in the CFH gene on chromosome 1q31.3.

Genes annotated directly (1):
- Cfh (complement factor H): ISO from CTD; ISO from OMIM; ISO from ClinVar PMID:11158219

Identifier: DOID:0060746
Synonyms: cuticular drusen; drusen of Bruch membrane; grouped drusen, early adult-onset
Parent terms: is a monogenic disease; is a retinal drusen; is a Hereditary Eye Diseases
